Organism: Homo sapiens
Source: miEAA, NPInter mature

microRNAs (24):
hsa-miR-877-3p, hsa-miR-19a-3p, hsa-miR-130b-3p, hsa-miR-142-3p, hsa-miR-653-5p, hsa-miR-381-3p, hsa-miR-548n, hsa-miR-4295, hsa-miR-224-3p, hsa-miR-548l, hsa-miR-1225-3p, hsa-miR-301a-3p, hsa-miR-130a-3p, hsa-miR-454-3p, hsa-miR-519e-3p, hsa-miR-146a-3p, hsa-miR-148b-3p, hsa-miR-19b-1-5p, hsa-miR-300, hsa-miR-515-3p, hsa-miR-1278, hsa-miR-548m, hsa-miR-148a-3p, hsa-miR-301b-3p

microRNA set: ZNF107
